ZNF324B (zinc finger protein 324B)
Homo sapiens, ChEA3 tissue library, endocrine glands

Content: genes co-expressed with the factor in samples of this tissue

Co-expressed genes (300):
AL022578.1, PXT1, BPIFA4P, SETP3, AC003002.4, HNRNPCL3, LONRF2P2, GNAT2, H2AC10P, RP11-554D15.2, CYCSP26, OR10AE3P, GTF2F2P2, AC011295.1, AC067940.1, HNRNPCL4, SAXO1, ZNRF2P3, BCRP8, RP11-720N19.1, AC026954.6, LRRC53, CRCT1, CH17-124M20.1, RP11-54F2.1,
OR2K2, RP11-475E11.9, PITX2, FCF1P1, SUPT20HL1, TMPRSS5, TLK1P1, ANKRD34C, SOX21, TGM7, MYADML2, FAM74A3, SGCG, PPDPFL, RP11-382B18.3, DIPK1C, RP11-259G18.1, TMPRSS11E, APOA5, CLCA1, ROPN1, PMS2P7, RP4-614C10.1, KLF1, DEFA4,
AC005077.8, TRAV10, HRCT1, AC003002.6, BTBD10P2, RP11-311D14.1, RBM14-RBM4, MAB21L1, HDC, RP11-797J4.1, FXYD3, ANKRD34A, FOXA1, RP11-343C2.10, RP11-90E9.1, H3C6, TRBV10-3, KLHL38, TNMD, TRAV26-2, RP11-336N8.3, RP11-540D14.8, CERS3, RP11-573M3.3, TRAV4,
SOX2, SOX3, APOA4, CTD-2006C1.13, SMR3B, HSD11B1, FBXO39, ADRB2, TREHP1, LNP1, BNIP3P39, CTD-2224J9.8, SOX10, RP4-791K14.2, RPL12P2, TRIM80P, U91328.2, RNF39, CLC, HOXA13, TULP1, FXYD1, PACSIN1, RFESD, CTD-3222D19.2,
AC004076.9, RP11-211G3.2, H3-7, VN1R83P, CAPNS2, MYPN, H2BC20P, CDC42P1, UCP3, HMGB3P22, H2AC12, C2CD4B, ANKRD36BP1, SUMO2P17, GSC, ENPP7P2, LRRC14B, H3C11, LOC100421166, PMS2CL, RP11-3K24.3, SMPX, RP11-578F21.1, RPS6P7, C12orf42,
ABCB5, FP325317.1, CIMAP1A, WRAP53, ADRB1, KRT6B, RAB4B-EGLN2, AC008694.3, PCDHB6, ASB2, SLU7, MAGED4, AC092570.3, PMS2P2, SEPTIN7P9, AC008268.2, SPRR3, ABRA, MTCO1P48, SLC26A3, RP11-195F19.5, RP11-723O4.6, NKX2-3, UBTFL8, ADGRF3,
LIN28AP1, CTC-441N14.4, H2BC7, RP11-383G6.4, AL590762.11, H4C16, PAX7, AC099535.4, SDR16C5, DNAJB4, RTL1, CAV3, PMS2P1, PKDREJ, RP11-763B22.7, AC069368.3, RTL3, ITPRID1, NPM1P24, CH17-270A2.2, ASPN, ZNF8-ERVK3-1, NANOGNBP2, ZBED8, ATF1,
PRPF3, PCARE, BEST3, DBP, CHRNG, TRIM13, H2BC21, ANKRD2, ZGPAT, CTD-2554C21.1, MFSD8, CACNG1, SNHG33, SLC39A2, TRAF6, ELF5, SDR42E2, SALL4P7, ZC3H11B, HES1, HELQ, TRAT1, KERA, C19orf81, H2BC6,
NTF4, CEP83, ICOS, TBC1D23, TFAP2B, CSF3, EIF1AX, C6orf52, CRYBB3, H2BC8, NPPC, CCR10, H2BC15, PDE4D, SMTNL2, IL32, ING1, ARHGAP11B, APOBEC2, ADCYAP1, RP11-268I9.1, H2BC16P, AC018755.18, AD000671.6, WNT2,
PACSIN3, AC000078.5, CLDND2, RPS2P45, CCT6B, NPM1P14, NAP1L1P2, HSD3BP5, ZNF586, CDH15, SLC10A1, DNAJB12, H4C5, TUBA5P, MUC7, TLE4, ZIC4, RP11-210N13.1, ZNF474, EGFLAM, AL358113.1, PUS1, H1-3, TMEM69, CAPN6,
H2BC3, PON3, F2, ANGPTL7, CNOT4, MESTP1, MLIP, CCNK, USP43, GJA1P1, H2AC19, EAPP, KCNE4, EEF1A1P2, TEX22, METTL1, ANKRD35, MYOZ2, CHUK, NOP58, CILP, ALDOB, MFRP, RP11-849F2.7, HNRNPA1P69,
PPP1R3D, CSKMT, SEMA6C, BLTP3A, TMEM121B, ASB5, LMOD2, H2BC18, C12orf57, HCRTR1, TRAV13-1, NPHP3-ACAD11, POU5F1P3, RP3-472M2.2, NCF1B, RANBP1, PROCA1, RPL32P3, TCF15, HEY1, CTD-2006C1.10, H2BP2, H2BC10, CHEK2P2, H4C11
